Organism: Homo sapiens
Source: Enrichr library Rare Diseases AutoRIF ARCHS4 Predictions
Set type: genes associated with a disease
Resource: https://amp.pharm.mssm.edu/geneshot/

Genes (200):
ABCD1, ACP2, ACP5, ACSL1, ADA2, ADAP2, ADORA2A, AMPD3, ANXA11, AP5B1, ARAP1, ARHGAP31, ARHGEF10L, ARHGEF11, ARHGEF2, BCL3, C1QA, C1QC, C3AR1, C5AR1, CAPG, CCR1, CCR5, CCRL2, CD14,
CD163, CD274, CD4, CD40, CD68, CD84, CEBPB, CH507-9B2.1, CHMP4B, CLCN7, CMKLR1, CREG1, CSF1R, CTSA, CTSB, CTSD, CTSH, CTSL, CTSS, CTSZ, CXCL16, CYBA, CYBB, CYP27A1, DHX58,
DPP7, DRAM1, EHBP1L1, EHD1, EMILIN2, ENG, FCER1G, FCGRT, FERMT3, FLVCR2, FOLR2, FPR3, FTH1, FTL, FUCA1, FURIN, GAA, GAK, GM2A, GNAI2, GNS, GPR84, GRAMD1A, GRINA, GRN,
HCK, HELZ2, HEXB, HK3, HMOX1, ICAM1, IER3, IFI30, IFNGR2, IL10RA, IL1RN, IRF5, ITGAX, KCNK13, LACTB, LAMP1, LAPTM5, LGALS9, LGMN, LHFPL2, LILRB1, LILRB2, LILRB4, LILRB5, LITAF,
MAN2B1, MAP2K3, MAPKAPK2, METRNL, MGAT1, MMP19, MMP9, MOB3C, MS4A4A, MSC, MYO9B, NAGLU, NCF2, NFKB2, NFKBIE, NINJ1, NPC2, NPL, NR1H3, NUCB1, OGFR, OSCAR, OSGIN1, PARP12, PFKFB3,
PI4K2A, PIK3AP1, PIK3R5, PILRA, PIM3, PKD2L1, PLA2G7, PLAUR, PLD3, PLEKHM2, PLEKHO1, PLEKHO2, PRKCD, PSAP, PTPN1, RAB20, RAB35, RAB5C, RAB7B, RAPGEF1, RASSF4, RELB, RNASE1, RNF19B, RPS6KA1,
SBNO2, SDF4, SIGLEC1, SIGLEC9, SIRPA, SLAMF7, SLAMF8, SLC15A3, SLC2A6, SLC43A2, SLC49A3, SLCO2B1, SOCS3, SPHK1, SPI1, SPSB1, SQOR, SRC, STAB1, STK40, STX11, TCIRG1, TICAM1, TLR2, TMBIM1,
TMEM127, TMEM51, TNFAIP2, TNFRSF14, TNFRSF1B, TNFSF13, TNIP1, TOM1, TPCN1, TPP1, TRAF1, TREM2, TRIM25, TRIP10, TRPM2, TYMP, TYROBP, UNC93B1, USF2, VAC14, VASP, VSIG4, WDR81, ZC3H12A, ZNF710

Gene set: Gaucher disease
